neuronopathy, distal hereditary motor, autosomal recessive 11, with spasticity
Homo sapiens, GenCC gene-disease validity submissions

Identifier: MONDO:0971150

Genes (1):
- RTN2 (reticulon 2): strong (autosomal recessive, Ambry Genetics); strong (autosomal recessive, PanelApp Australia) PMID:22232211 PMID:27165006
